# protein stabilization (GO:0050821)

Organism: Danio rerio
Source: FishEnrichr library GO Biological Process 2018
Set type: genes annotated to a Gene Ontology biological process

Genes (9):
- bag6l (BCL2 associated athanogene 6, like)
- gapdh (glyceraldehyde-3-phosphate dehydrogenase)
- usp13 (ubiquitin specific peptidase 13)
- szl (sizzled)
- park7 (parkinson protein 7)
- cdc37l1 (cell division cycle 37 like 1, HSP90 cochaperone)
- dnlz (DNL-type zinc finger)
- meis1b (Meis homeobox 1 b)
- sugt1 (SGT1 homolog, MIS12 kinetochore complex assembly cochaperone)
